cholesterol metabolic process
Mus musculus, Gene Ontology annotations

The chemical reactions and pathways involving cholesterol, cholest-5-en-3 beta-ol, the principal sterol of vertebrates and the precursor of many steroids, including bile acids and steroid hormones. It is a component of the plasma membrane lipid bilayer and of plasma lipoproteins and can be found in all animal tissues.

Identifier: GO:0008203
Synonyms: cholesterol metabolism
Parent terms: is a sterol metabolic process; is a secondary alcohol metabolic process
Child terms with annotated genes: cholesterol biosynthetic process (34); cholesterol catabolic process (8)
Aspect: biological process
Evidence codes: IBA biological aspect of ancestor; IDA direct assay; IEA electronic annotation; IGI genetic interaction; IMP mutant phenotype; ISO sequence orthology; ISS sequence or structural similarity; TAS traceable author statement

Genes annotated directly (63):
- Abca1 (ATP-binding cassette, sub-family A member 1): acts upstream of or within, IDA PMID:11559713 | involved in, IEA; ISO
- Smpd1 (sphingomyelin phosphodiesterase 1, acid lysosomal): acts upstream of or within, IMP PMID:22383528
- Apon (apolipoprotein N): involved in, IBA
- Errfi1 (ERBB receptor feedback inhibitor 1): acts upstream of or within, IMP PMID:22912762; IMP PMID:25486251; IMP PMID:28053990
- Apoc1 (apolipoprotein C-I): acts upstream of or within, IMP PMID:7848292
- Fech (ferrochelatase): acts upstream of or within, IMP PMID:11160364
- Sult2a1 (sulfotransferase family 2A, dehydroepiandrosterone (DHEA)-preferring, member 1): involved in, ISS; ISO
- Angptl3 (angiopoietin-like 3): involved in, IEA; ISO
- Tsku (tsukushi, small leucine rich proteoglycan): involved in, IMP PMID:31391339
- Cnpy4 (canopy FGF signaling regulator 4): acts upstream of or within, IMP PMID:35504891
- Tnfsf4 (tumor necrosis factor (ligand) superfamily, member 4): acts upstream of or within, IMP PMID:3473481
- Gba2 (glucosidase beta 2): involved in, IMP PMID:26724485; IEA
- Insig2 (insulin induced gene 2): acts upstream of or within, IGI with Insig1 PMID:16100574
- Lipa (lipase A, lysosomal acid type): acts upstream of or within, IMP PMID:24370824; IMP PMID:30639734
- Scap (SREBF chaperone): acts upstream of or within, IDA PMID:11358865 | involved in, IEA; ISO
- Ch25h (cholesterol 25-hydroxylase): acts upstream of or within, IDA PMID:9852097 | involved in, IEA; ISO
- Lrp5 (low density lipoprotein receptor-related protein 5): acts upstream of or within, IMP PMID:12509515
- Scp2 (sterol carrier protein 2, liver): acts upstream of or within, IGI with Fabp1 (occurs in bile) PMID:25277800; IMP (occurs in liver) PMID:26116377; IGI with Fabp1 (occurs in liver) PMID:29307784
- Ces1g (carboxylesterase 1G): involved in, ISS
- Pcsk9 (proprotein convertase subtilisin/kexin type 9): acts upstream of or within, IDA PMID:17242417
- Ccdc3 (coiled-coil domain containing 3): acts upstream of or within, IGI with Apoe (occurs in artery) PMID:36281455
- Dhcr24 (24-dehydrocholesterol reductase): acts upstream of or within, IMP (occurs in brain) PMID:16407971
- Pmp22 (peripheral myelin protein 22): acts upstream of or within, IMP PMID:25429154
- Soat1 (sterol O-acyltransferase 1): acts upstream of or within, IDA PMID:15845870; ISO | involved in, IBA; ISO
- Mttp (microsomal triglyceride transfer protein): acts upstream of or within, IGI with Fabp1 (occurs in serum) PMID:38417694
- Lrp1 (low density lipoprotein receptor-related protein 1): acts upstream of or within, IMP PMID:17920016
- Saa1 (serum amyloid A 1): acts upstream of or within, IDA PMID:9300780
- Lcat (lecithin cholesterol acyltransferase): acts upstream of or within, IDA PMID:9300780; ISO PMID:10559507 | involved in, ISO; IEA
- Pctp (phosphatidylcholine transfer protein): acts upstream of or within, IMP PMID:15845870
- Lep (leptin): acts upstream of or within, IGI with Apoa1 PMID:15995171
- Hnf1a (HNF1 homeobox A): acts upstream of or within, IMP PMID:11279518
- Cyp11b2 (cytochrome P450, family 11, subfamily b, polypeptide 2): involved in, IBA
- Aplp2 (amyloid beta precursor-like protein 2): acts upstream of or within, IGI with App PMID:17920016
- Nsdhl (NAD(P) dependent steroid dehydrogenase-like): acts upstream of or within, IMP PMID:10369263 | involved in, IBA; IEA
- Fabp1 (fatty acid binding protein 1, liver): acts upstream of or within, IMP (occurs in liver; has input cholesterol; has input cholesteryl ester) PMID:12670956; IMP (occurs in liver) PMID:14516204; IMP (occurs in bile) PMID:15984932; IMP (occurs in liver) PMID:16123197; 6 more
- Srebf1 (sterol regulatory element binding transcription factor 1): involved in, ISO; IEA
- Cebpa (CCAAT/enhancer binding protein alpha): acts upstream of or within, IMP PMID:18974039
- Apoa4 (apolipoprotein A-IV): involved in, IBA; IEA; ISO
- Pip4p1 (phosphatidylinositol-4,5-bisphosphate 4-phosphatase 1): involved in, ISS; ISO
- Pon1 (paraoxonase 1): acts upstream of or within, TAS PMID:10393212; IMP PMID:9685159
- Ldlr (low density lipoprotein receptor): acts upstream of or within, IMP PMID:17071966
- Cat (catalase): acts upstream of or within, IMP PMID:5087482
- Il4 (interleukin 4): involved in, IMP PMID:11971948
- Arv1 (ARV1 homolog, fatty acid homeostasis modulator): acts upstream of or within, IMP (occurs in blood) PMID:29491146
- Apof (apolipoprotein F): acts upstream of or within, IMP (occurs in liver) PMID:22363685 | involved in, IBA
- Lepr (leptin receptor): acts upstream of or within, IGI with Apoa1 PMID:15995171
- Cyp27a1 (cytochrome P450, family 27, subfamily a, polypeptide 1): involved in, IBA; ISO
- Apoa1 (apolipoprotein A-I): acts upstream of or within, IMP PMID:10357841; IMP PMID:15466405; IGI with Lep PMID:15995171; IGI with Lepr PMID:15995171; 4 more | involved in, IBA; IEA; ISO
- Abcg1 (ATP binding cassette subfamily G member 1): involved in, IEA; ISO
- Gba1 (glucosylceramidase beta 1): involved in, IDA PMID:24211208; IEA; ISO
- Insig1 (insulin induced gene 1): acts upstream of or within, IGI with Insig2 PMID:16100574
- Sqle (squalene epoxidase): involved in, ISO; IEA
- Apoa2 (apolipoprotein A-II): acts upstream of or within, IGI with Lipc PMID:10357838; IMP PMID:10357838; IMP PMID:8647961
- Lipc (lipase C, hepatic type): acts upstream of or within, IGI with Apoa2 PMID:10357838
- Apob (apolipoprotein B): involved in, IEA; ISO
- Apoc3 (apolipoprotein C-III): acts upstream of or within, IMP (occurs in plasma) PMID:11590213; IMP (occurs in plasma) PMID:8089130; IMP (occurs in plasma) PMID:8864964
- Soat2 (sterol O-acyltransferase 2): acts upstream of or within, IDA PMID:9756919 | involved in, IBA; ISO; IEA
- App (amyloid beta precursor protein): acts upstream of or within, IGI with Aplp2 PMID:17920016; IMP PMID:17920016
- Fgl1 (fibrinogen-like protein 1): acts upstream of or within, IMP PMID:23483972
- Apoa5 (apolipoprotein A-V): involved in, IBA
- Apoe (apolipoprotein E): acts upstream of or within, IMP PMID:1423598; IGI with Ccdc3 (occurs in artery) PMID:36281455; IMP PMID:8647961 | involved in, IBA; IEA; ISO
- Gpr146 (G protein-coupled receptor 146): acts upstream of or within, IMP (occurs in plasma) PMID:31778654
- Cyp11a1 (cytochrome P450, family 11, subfamily a, polypeptide 1): involved in, ISS; IBA; IEA; ISO

Genes annotated directly: involved in, IEA (5):
- Cyp1a2 (cytochrome P450, family 1, subfamily a, polypeptide 2)
- Lipe (lipase E, hormone sensitive type)
- Ebp (EBP cholestenol delta-isomerase)
- Fdxr (ferredoxin reductase)
- Star (steroidogenic acute regulatory protein)

Genes annotated directly: involved in, ISS; IEA; ISO (4):
Fdx1, Cln8, Sult2b1, Abca5

Genes annotated directly: involved in, ISO (11):
Sult2a3 Sult2a4 Ces1f Ces1a Sult2a7 Cln6 Sult2a6 Ces1e Sult2a2 Sult2a5 Sult2a8

Further genes annotated to more specific terms (28):
Hsd17b7, Fdft1, Faxdc2, Lbr, Acat2, Cyp46a1, Mvd, Cyp7a1, Hmgcr, Npc1l1, Dhcr7, Msmo1, Pmvk, Tm7sf2, G6pdx, Scarb1, Cftr, Idi1, Akr1d1, Mvk, Lss, Hmgcs1, Sc5d, Hsd3b7, Cyp39a1,
Fdps, G6pd2, Cyp51
